microRNA set: 15-oxoprostaglandin 13-oxidase activity (GO:0047522)
Species: Homo sapiens
Database: miEAA, GO Annotations indirect mature

microRNAs (62):
hsa-miR-106a-3p, hsa-miR-122-5p, hsa-miR-1247-3p, hsa-miR-130a-3p, hsa-miR-130b-3p, hsa-miR-1827, hsa-miR-1908-5p, hsa-miR-193b-5p, hsa-miR-2355-5p, hsa-miR-25-5p, hsa-miR-301a-3p, hsa-miR-301b-3p, hsa-miR-3135b, hsa-miR-3170, hsa-miR-3187-3p, hsa-miR-3652, hsa-miR-3655, hsa-miR-3666, hsa-miR-377-5p, hsa-miR-3929, hsa-miR-4295, hsa-miR-4430, hsa-miR-4435, hsa-miR-4478, hsa-miR-4537,
hsa-miR-454-3p, hsa-miR-455-3p, hsa-miR-4649-3p, hsa-miR-4701-5p, hsa-miR-4722-5p, hsa-miR-4747-3p, hsa-miR-4755-3p, hsa-miR-484, hsa-miR-485-5p, hsa-miR-504-3p, hsa-miR-522-3p, hsa-miR-548s, hsa-miR-5580-5p, hsa-miR-588, hsa-miR-6086, hsa-miR-6499-3p, hsa-miR-6516-5p, hsa-miR-658, hsa-miR-663a, hsa-miR-665, hsa-miR-6743-3p, hsa-miR-6746-5p, hsa-miR-6758-5p, hsa-miR-6771-5p, hsa-miR-6778-3p,
hsa-miR-6787-3p, hsa-miR-6787-5p, hsa-miR-6808-5p, hsa-miR-6854-5p, hsa-miR-6855-5p, hsa-miR-6856-5p, hsa-miR-6884-5p, hsa-miR-6890-5p, hsa-miR-6893-5p, hsa-miR-7160-5p, hsa-miR-744-5p, hsa-miR-940
